NDUFAF4 (Homo sapiens): relations recorded in curated interaction databases

NDUFAF4 interacts with AARS2 (BioGRID) [PMID 34079125]; ABCE1 (BioGRID) [PMID 25659154]; ACAD9 (BioGRID) [PMID 27499296, 32877691, 33961781]; ACIN1 (BioGRID) [PMID 22939629]; AIFM1 (IntAct/BioGRID) [PMID 29568061, 34079125]; AKAP1 (BioGRID) [PMID 34079125]; APOO (BioGRID) [PMID 32877691]; ARF6 (BioGRID) [PMID 34079125]; ARMC8 (BioGRID) [PMID 29911972]; ATG12 (BioGRID) [PMID 34079125]; ATP5F1C (BioGRID) [PMID 27499296]; ATP5F1E (BioGRID) [PMID 27499296]; AUH (BioGRID) [PMID 32877691]; AURKAIP1 (IntAct/BioGRID) [PMID 29568061]; BCKDHA (BioGRID) [PMID 27499296]; BCL2L14 (IntAct/BioGRID) [PMID 30833792]; C15orf48 (BioGRID) [PMID 27499296]; C1QBP (BioGRID) [PMID 27499296, 32877691]; C8orf82 (BioGRID) [PMID 32877691]; CCDC90B (BioGRID) [PMID 32877691]; CCNF (BioGRID) [PMID 36114006]; CHCHD1 (BioGRID) [PMID 32877691]; CHCHD4 (BioGRID) [PMID 22939629]; CLEC16A (BioGRID) [PMID 36538041]; CLPP (BioGRID) [PMID 31056398, 32628020].
NDUFAF4 interacts with COQ9 (BioGRID) [PMID 27499296]; COX14 (IntAct/BioGRID) [PMID 29568061]; COX15 (BioGRID) [PMID 32877691]; COX4I1 (BioGRID) [PMID 34079125]; COX8A (BioGRID) [PMID 34079125]; CRYGS (BioGRID) [PMID 33961781]; CRYZ (BioGRID) [PMID 32877691]; CS (BioGRID) [PMID 32877691, 34079125]; CTNNA1 (BioGRID) [PMID 34079125]; CXCR4 (BioGRID) [PMID 33961781]; DHCR24 (BioGRID) [PMID 33961781]; DHX15 (BioGRID) [PMID 22939629]; DHX9 (BioGRID) [PMID 22939629]; DNAJA3 (BioGRID) [PMID 33957083]; DNAJB8 (BioGRID) [PMID 33957083]; DNAJC15 (BioGRID) [PMID 33957083]; DNAJC19 (BioGRID) [PMID 33957083]; DNAJC28 (BioGRID) [PMID 33957083]; DNAJC30 (BioGRID) [PMID 33957083]; DUSP6 (BioGRID) [PMID 27432908]; DUSP8 (BioGRID) [PMID 27432908]; ECH1 (BioGRID) [PMID 27499296]; ECSIT (IntAct/BioGRID) [PMID 26186194, 28514442, 33961781]; EGLN3 (BioGRID) [PMID 26972000]; EXD2 (BioGRID) [PMID 32877691].
NDUFAF4 interacts with EYA2 (BioGRID) [PMID 27432908]; FAHD1 (BioGRID) [PMID 33961781]; FASTKD2 (BioGRID) [PMID 32877691]; FASTKD3 (BioGRID) [PMID 32877691]; FASTKD5 (BioGRID) [PMID 32877691]; FEM1A (BioGRID) [PMID 33961781]; FFAR1 (BioGRID) [PMID 33961781]; FHIP2B (IntAct) [PMID 34882091]; FOXA1 (BioGRID) [PMID 30572598]; GATD3 (BioGRID) [PMID 32877691]; GFM1 (BioGRID) [PMID 32877691]; GFM2 (BioGRID) [PMID 32877691]; GPR182 (BioGRID) [PMID 33961781]; GRN (IntAct) [PMID 32814053]; GRSF1 (BioGRID) [PMID 29395067, 32877691]; HIF1AN (IntAct/BioGRID) [PMID 26972000]; HINT2 (BioGRID) [PMID 32877691]; HNRNPF (BioGRID) [PMID 22939629]; HSCB (IntAct/BioGRID) [PMID 28380382, 33957083]; HSPD1 (IntAct/BioGRID) [PMID 29568061]; HTRA2 (BioGRID) [PMID 27499296]; HYAL1 (BioGRID) [PMID 33961781]; IGF2BP3 (BioGRID) [PMID 22939629]; IMMP1L (IntAct/BioGRID) [PMID 31617661]; IMMP2L (IntAct/BioGRID) [PMID 31617661].
NDUFAF4 interacts with LAMTOR1 (BioGRID) [PMID 34079125]; LONP1 (BioGRID) [PMID 32877691]; LRPPRC (BioGRID) [PMID 32877691]; LRRC61 (BioGRID) [PMID 33957083]; MAD2L2 (BioGRID) [PMID 30022168]; MAGEA3 (BioGRID) [PMID 31267705]; MAIP1 (BioGRID) [PMID 27499296]; MAP1LC3B (BioGRID) [PMID 33545068]; MAPK6 (IntAct/BioGRID) [PMID 26972000]; MCU (BioGRID) [PMID 32877691]; MCUB (BioGRID) [PMID 32877691]; MCUR1 (BioGRID) [PMID 32877691]; MDH2 (BioGRID) [PMID 32877691]; METTL15 (BioGRID) [PMID 32877691]; METTL17 (BioGRID) [PMID 32877691]; MGST3 (IntAct) [PMID 29568061]; MLLT3 (BioGRID) [PMID 33961781]; MRM1 (BioGRID) [PMID 29568061]; MRPL11 (BioGRID) [PMID 32877691]; MRPL58 (BioGRID) [PMID 32877691]; MRPS12 (BioGRID) [PMID 32877691]; MRPS26 (BioGRID) [PMID 32877691]; MRRF (BioGRID) [PMID 32877691]; MT-ND4 (BioGRID) [PMID 33961781]; MTERF3 (BioGRID) [PMID 32877691].
NDUFAF4 interacts with MTG1 (BioGRID) [PMID 32877691]; MTG2 (BioGRID) [PMID 32877691]; MTIF2 (BioGRID) [PMID 32877691]; MTIF3 (BioGRID) [PMID 32877691]; MTNAP1 (BioGRID) [PMID 32877691]; MTRES1 (BioGRID) [PMID 32877691]; MTRF1 (BioGRID) [PMID 32877691]; MTRF1L (BioGRID) [PMID 32877691]; MTRFR (BioGRID) [PMID 32877691]; MYCN (BioGRID) [PMID 35013218]; NDUFA13 (IntAct/BioGRID) [PMID 24344204, 28514442, 33961781]; NDUFA3 (BioGRID) [PMID 33961781]; NDUFA5 (BioGRID) [PMID 27499296, 33961781]; NDUFAF1 (BioGRID) [PMID 27499296, 33961781]; NDUFAF3 (IntAct/BioGRID) [PMID 19688755, 24344204, 25416956, 25910212, 27499296, 32296183 and 1 more]; NDUFAF5 (BioGRID) [PMID 33961781]; NDUFB1 (BioGRID) [PMID 33961781]; NDUFB10 (BioGRID) [PMID 27499296]; NDUFB3 (BioGRID) [PMID 33961781]; NDUFB5 (BioGRID) [PMID 27499296, 33961781]; NDUFC2 (BioGRID) [PMID 33961781]; NDUFS2 (IntAct/BioGRID) [PMID 19688755, 27499296, 33961781]; NDUFS3 (IntAct/BioGRID) [PMID 19688755, 26186194, 27499296, 28514442, 33961781]; NDUFS5 (IntAct/BioGRID) [PMID 24344204, 33961781]; NDUFS7 (IntAct/BioGRID) [PMID 24344204, 27499296, 28514442, 33961781].
NDUFAF4 interacts with NDUFS8 (BioGRID) [PMID 27499296, 33961781]; NGRN (BioGRID) [PMID 32877691]; NUDT19 (BioGRID) [PMID 27499296]; OMA1 (IntAct/BioGRID) [PMID 31617661]; ONECUT1 (BIND) [PMID 14988562]; OTC (BioGRID) [PMID 32877691]; OTULINL (BioGRID) [PMID 31056421]; P2RY6 (IntAct/BioGRID) [PMID 30833792]; PARL (IntAct/BioGRID) [PMID 31617661]; PDHA1 (BioGRID) [PMID 34079125]; PHB2 (BioGRID) [PMID 34079125]; PITRM1 (BioGRID) [PMID 27499296]; PLEKHA4 (BioGRID) [PMID 31091453]; PMPCA (BioGRID) [PMID 27499296, 32877691]; PMPCB (BioGRID) [PMID 27499296, 32877691]; POLDIP2 (BioGRID) [PMID 27499296]; POU5F1 (BioGRID) [PMID 26687479]; PRKN (BioGRID) [PMID 35256949]; PTPN1 (BioGRID) [PMID 27432908]; RAF1 (IntAct) [PMID 37045861]; RAMP3 (BioGRID) [PMID 33961781]; RHOG (BioGRID) [PMID 31871319]; RIPK4 (BioGRID) [PMID 26972000]; RMND1 (BioGRID) [PMID 32877691]; RNF123 (BioGRID) [PMID 29676528].
NDUFAF4 interacts with RPUSD3 (BioGRID) [PMID 32877691]; RPUSD4 (BioGRID) [PMID 32877691]; S1PR4 (BioGRID) [PMID 33961781]; SLC25A51 (BioGRID) [PMID 32877691]; SLIRP (BioGRID) [PMID 32877691]; SPDYE4 (IntAct) [PMID 35016035]; SPPL2B (BioGRID) [PMID 33961781]; SSBP1 (BioGRID) [PMID 32877691]; STK16 (BioGRID) [PMID 33961781]; SURF1 (BioGRID) [PMID 32877691]; SYP (BioGRID) [PMID 33961781]; TACO1 (BioGRID) [PMID 32877691]; TBRG4 (BioGRID) [PMID 32877691]; TFAM (BioGRID) [PMID 32877691]; TIMM29 (BioGRID) [PMID 32877691]; TIMMDC1 (IntAct/BioGRID) [PMID 24344204, 27499296, 33961781]; TMEM126B (BioGRID) [PMID 33961781]; TMEM70 (BioGRID) [PMID 32877691]; TMPRSS4 (BioGRID) [PMID 34709727]; TNFRSF10A (IntAct/BioGRID) [PMID 30833792]; TRAP1 (BioGRID) [PMID 34079125]; TRUB2 (BioGRID) [PMID 32877691]; TSFM (BioGRID) [PMID 32877691]; TUFM (BioGRID) [PMID 32877691]; UNC93B1 (IntAct/BioGRID) [PMID 30833792].
NDUFAF4 interacts with VWA8 (BioGRID) [PMID 32877691]; WDR26 (IntAct/BioGRID) [PMID 27173435]; WFS1 (IntAct) [PMID 32814053]; ZRANB1 (BioGRID) [PMID 35944360].